protein insertion into mitochondrial membrane
Bos taurus, Gene Ontology annotations

The process that results in the incorporation of a protein into a mitochondrial membrane.

Identifier: GO:0051204
Synonyms: integral mitochondrial membrane protein localization; integral mitochondrial membrane protein positioning; localization of protein in mitochondrial membrane; positioning of protein in mitochondrial membrane; protein insertion into mitochondrion membrane; protein-mitochondrial membrane insertion
Parent terms: is a mitochondrial membrane organization; is a protein insertion into membrane; is a establishment of localization in cell; is a establishment of protein localization to organelle; part of protein localization to mitochondrion
Child terms with annotated genes: protein insertion into mitochondrial inner membrane from matrix (4); protein insertion into mitochondrial outer membrane (3)
Aspect: biological process
Evidence codes: IEA electronic annotation; ISS sequence or structural similarity

Genes annotated directly (1):
- MAIP1 (matrix AAA peptidase interacting protein 1): involved in, ISS; IEA

Further genes annotated to more specific terms (6):
BCS1L, MTCH2, MTX1, OXA1L, SAMM50, TMEM126A
